GO Biological Process Annotations 2015
Organism: Homo sapiens
Source: Harmonizome

## positive regulation of oocyte maturation
Any process that activates or increases the frequency, rate or extent of oocyte maturation. (Gene Ontology, GO_1900195)
Genes: AURKA, SIRT2

## protein c-linked glycosylation via tryptophan
The glycosylation of a carbon atom of a peptidyl-tryptophan residue. (Gene Ontology, GO_0018317)
Genes: DPM3, DPY19L1, DPY19L2, DPY19L3, DPY19L4

## dendrite extension
Long distance growth of a single dendrite involved in cellular development. (Gene Ontology, GO_0097484)
Genes: BDNF, CDKL3, SLC9A6

## pro-b cell differentiation
The process in which a precursor cell type acquires the specialized features of a pro-B cell. Pro-B cells are the earliest stage of the B cell lineage and undergo heavy chain D and J gene rearrangements, although they are not fully committed. (Gene Ontology, GO_0002328)
Genes: FLT3, LIG4, PRKDC, SOX4, XRCC4

## interleukin-8 production
The appearance of interleukin-8 due to biosynthesis or secretion following a cellular stimulus, resulting in an increase in its intracellular or extracellular levels. (Gene Ontology, GO_0032637)
Genes: PLA2G1B

## muscle cell fate specification
The process in which a cell becomes capable of differentiating autonomously into a muscle cell in an environment that is neutral with respect to the developmental pathway; upon specification, the cell fate can be reversed. (Gene Ontology, GO_0042694)
Genes: MYL2

## xylulose catabolic process
The chemical reactions and pathways resulting in the breakdown of xylulose, the ketopentose threo-2-pentulose. (Gene Ontology, GO_0005998)
Genes: XYLB

## inner cell mass cell differentiation
The process in which a relatively unspecialized cell acquires specialized features of an inner cell mass cell. (Gene Ontology, GO_0001826)
Genes: HNF1B, NLE1, TET1

## asparagine catabolic process
The chemical reactions and pathways resulting in the breakdown of asparagine, 2-amino-3-carbamoylpropanoic acid. (Gene Ontology, GO_0006530)
Genes: ASRGL1

## regulation of macrophage fusion
Any process that modulates the frequency, rate or extent of macrophage fusion. (Gene Ontology, GO_0034239)
Genes: ADAM9, DCSTAMP, OCSTAMP, STAT1

## multi-ciliated epithelial cell differentiation
The process in which a relatively unspecialized cell acquires the specialized features of a multi-ciliated epithelial cell. (Gene Ontology, GO_1903251)
Genes: DEUP1, CCNO, E2F4, MCIDAS

## inositol biosynthetic process
The chemical reactions and pathways resulting in the formation of inositol, 1,2,3,4,5,6-cyclohexanehexol, a growth factor for animals and microorganisms. (Gene Ontology, GO_0006021)
Genes: IMPA1, IMPA2, BPNT2, ISYNA1

## neutrophil mediated cytotoxicity
The directed killing of a target cell by a neutrophil. (Gene Ontology, GO_0070942)
Genes: CTSG, ELANE, NCF1, TREM1, TUSC2

## flavin adenine dinucleotide biosynthetic process
The chemical reactions and pathways resulting in the formation of flavin adenine dinucleotide, which acts as a coenzyme or prosthetic group of various flavoprotein oxidoreductase enzymes. (Gene Ontology, GO_0072388)
Genes: FLAD1

## notochord formation
The formation of the notochord from the chordamesoderm. The notochord is composed of large cells packed within a firm connective tissue sheath and is found in all chordates at the ventral surface of the neural tube. In vertebrates, the notochord contributes to the vertebral column. (Gene Ontology, GO_0014028)
Genes: CRB2, EFNA1, EPHA2, TBXT

## regulation of protein glycosylation in golgi
Any process that modulates the rate, frequency, or extent of the addition of a carbohydrate or carbohydrate derivative unit to a protein amino acid in any compartment of the Golgi apparatus. (Gene Ontology, GO_0090283)
Genes: ACER2, ARFGEF1, TMEM59

## regulation of hypersensitivity
Any process that modulates the frequency, rate, or extent of hypersensitivity. (Gene Ontology, GO_0002883)
Genes: C3, CCR7, FCER1A, FCER1G, IL20RB, ZP3

## regulation of wnt protein secretion
Any process that modulates the frequency, rate or extent of the controlled release of a Wnt protein from a cell. (Gene Ontology, GO_0061356)
Genes: OPRM1

## transepithelial water transport
The directed movement of water (H2O) from one side of an epithelium to the other. (Gene Ontology, GO_0035377)
Genes: AQP1

## liver morphogenesis
The process in which the anatomical structures of the liver are generated and organized. (Gene Ontology, GO_0072576)
Genes: TET2

## protein splicing
The post-translational removal of peptide sequences from within a protein sequence. (Gene Ontology, GO_0030908)
Genes: IHH, SHH

## response to interleukin-9
Any process that results in a change in state or activity of a cell or an organism (in terms of movement, secretion, enzyme production, gene expression, etc.) as a result of an interleukin-9 stimulus. (Gene Ontology, GO_0071104)
Genes: CITED1, JAK3

## antimicrobial peptide biosynthetic process
The chemical reactions and pathways resulting in the formation of an antimicrobial peptide. Such peptides may have protective properties against bacteria, fungi, viruses, or protozoa. (Gene Ontology, GO_0002777)
Genes: MMP7

## hematopoietic stem cell homeostasis
Any biological process involved in the maintenance of the steady-state number of hematopoietic stem cells within a population of cells. (Gene Ontology, GO_0061484)
Genes: ADAR, NLE1, TET2

## butyrate catabolic process
The chemical reactions and pathways resulting in the breakdown of butyrate, the anion of butyric acid. (Gene Ontology, GO_0046359)
Genes: ACADS

## l-ornithine import into cell
The directed movement of L-ornithine into a cell. (Gene Ontology, GO_1903411)
Genes: SLC7A2

## establishment of blood-nerve barrier
The establishment of the barrier between the perineurium of peripheral nerves and the vascular endothelium of endoneurial capillaries. The perineurium acts as a diffusion barrier, but ion permeability at the blood-nerve barrier is still higher than at the blood-brain barrier. (Gene Ontology, GO_0008065)
Genes: AGT, GSTM3, HAPLN2

## cellular response to erythropoietin
Any process that results in a change in state or activity of a cell (in terms of movement, secretion, enzyme production, gene expression, etc.) as a result of an erythropoietin stimulus. (Gene Ontology, GO_0036018)
Genes: MT1X, MT2A

## establishment of ribosome localization
The directed movement of the ribosome to a specific location. (Gene Ontology, GO_0033753)
Genes: EIF6, NMD3, RAN, RPS15, SDAD1, XPO1

## peptidyl-cysteine s-nitrosylation
The covalent addition of a nitric oxide (NO) group to the sulphur (S) atom of a cysteine residue in a protein, to form peptidyl-S-nitrosyl-L-cysteine. (Gene Ontology, GO_0018119)
Genes: ADH5, GAPDH, NOS1, NOS2

